Conical tooth
Homo sapiens, Human Phenotype Ontology gene annotations

An abnormal conical form of the teeth, that is, a tooth whose sides converge or taper together incisally.

Identifier: HP:0000698
Synonyms: Cone shaped tooth; Conoid tooth; Peg shaped teeth; Peg tooth; Peg-shaped teeth; Peg-shaped tooth
Parent terms: is a Abnormal dental morphology
Child terms with annotated genes: Conical incisor (41); Small, conical teeth (3)

Genes with this phenotype in their diseases (29):
- ALX4 (ALX homeobox 4): frontonasal dysplasia with alopecia and genital anomaly (OMIM:613451, 1/2); Frontonasal dysplasia-alopecia-genital anomalies syndrome (ORPHA:228390, frequent)
- ANAPC1 (anaphase promoting complex subunit 1): Rothmund-Thomson syndrome type 1 (OMIM:618625, 2/10)
- ARID1B (AT-rich interaction domain 1B): Coffin-Siris syndrome 1 (OMIM:135900, 2/9)
- ATP6V1B2 (ATPase H+ transporting V1 subunit B2): autosomal dominant deafness - onychodystrophy syndrome (OMIM:124480, occasional)
- CDH1 (cadherin 1): blepharocheilodontic syndrome 1 (OMIM:119580, 6/8); Blepharo-cheilo-odontic syndrome (ORPHA:1997, frequent)
- CTNNB1 (catenin beta 1): Acrofacial dysostosis, Weyers type (ORPHA:952, very frequent)
- CTNND1 (catenin delta 1): blepharocheilodontic syndrome 2 (OMIM:617681, 3/3); Blepharo-cheilo-odontic syndrome (ORPHA:1997, frequent)
- DHODH (dihydroorotate dehydrogenase (quinone)): postaxial acrofacial dysostosis (OMIM:263750)
- EDA (ectodysplasin A): X-linked hypohidrotic ectodermal dysplasia (OMIM:305100)
- EDAR (ectodysplasin A receptor): ectodermal dysplasia 10B, hypohidrotic/hair/tooth type, autosomal recessive (OMIM:224900, 1/1)
- EDARADD (EDAR associated via death domain): ectodermal dysplasia 11B, hypohidrotic/hair/tooth type, autosomal recessive (OMIM:614941); ectodermal dysplasia 10B, hypohidrotic/hair/tooth type, autosomal recessive (OMIM:224900, 1/1)
- EVC (EvC ciliary complex subunit 1): acrofacial dysostosis, Weyers type (OMIM:193530); Acrofacial dysostosis, Weyers type (ORPHA:952, very frequent)
- EVC2 (EvC ciliary complex subunit 2): acrofacial dysostosis, Weyers type (OMIM:193530); Acrofacial dysostosis, Weyers type (ORPHA:952, very frequent)
- FGF3 (fibroblast growth factor 3): Deafness with labyrinthine aplasia, microtia, and microdontia (ORPHA:90024, very frequent); deafness with labyrinthine aplasia, microtia, and microdontia (OMIM:610706)
- FGFR3 (fibroblast growth factor receptor 3): lacrimoauriculodentodigital syndrome 2 (OMIM:620192, 3/3)
- IKBKG (inhibitor of nuclear factor kappa B kinase regulatory subunit gamma): immunodeficiency 33 (OMIM:300636, 4/5); autoinflammatory disease, X-linked (OMIM:301081, 1/3); ectodermal dysplasia and immunodeficiency 1 (OMIM:300291, 2/2); 3 more
- ITPR3 (inositol 1,4,5-trisphosphate receptor type 3): immunodeficiency 133 (OMIM:621254, 1/1)
- MSX1 (msh homeobox 1): Hypodontia-dysplasia of nails syndrome (ORPHA:2228, very frequent)
- NECTIN4 (nectin cell adhesion molecule 4): ectodermal dysplasia-syndactyly syndrome 1 (OMIM:613573)
- NFKBIA (NFKB inhibitor alpha): ectodermal dysplasia and immunodeficiency 2 (OMIM:612132, 1/1); Hypohidrotic ectodermal dysplasia with immunodeficiency (ORPHA:98813, very frequent)
- PRKACA (protein kinase cAMP-activated catalytic subunit alpha): cardioacrofacial dysplasia 1 (OMIM:619142, 1/3)
- PRKACB (protein kinase cAMP-activated catalytic subunit beta): cardioacrofacial dysplasia 2 (OMIM:619143, 1/4)
- RHOA (ras homolog family member A): ectodermal dysplasia with facial dysmorphism and acral, ocular, and brain anomalies (OMIM:618727, 3/7)
- RNU6ATAC (RNA, U6atac small nuclear): Mendez-Johnson immunoneurologic syndrome (OMIM:621585, 1/1)
- RUSC2 (RUN and SH3 domain containing 2): intellectual developmental disorder, autosomal recessive 61 (OMIM:617773, 1/3)
- SATB2 (SATB homeobox 2): chromosome 2q32-q33 deletion syndrome (OMIM:612313)
- SMARCD2 (SWI/SNF related BAF chromatin remodeling complex subunit D2): specific granule deficiency 2 (OMIM:617475, 2/2)
- TP63 (tumor protein p63): ankyloblepharon-ectodermal defects-cleft lip/palate syndrome (OMIM:106260); Rapp-Hodgkin syndrome (OMIM:129400)
- TSPEAR (thrombospondin type laminin G domain and EAR repeats): ectodermal dysplasia 14, hair/tooth type with or without hypohidrosis (OMIM:618180, 5/5)

Further genes annotated to more specific terms (30):
- DLG1 (discs large MAGUK scaffold protein 1)
- COBLL1 (cordon-bleu WH2 repeat protein like 1)
- RPS6KA3 (ribosomal protein S6 kinase A3)
- LRP6 (LDL receptor related protein 6)
- NAA80 (N-alpha-acetyltransferase 80, NatH catalytic subunit)
- DLX4 (distal-less homeobox 4)
- NECTIN1 (nectin cell adhesion molecule 1)
- ATR (ATR checkpoint kinase)
- DYNC2LI1 (dynein cytoplasmic 2 light intermediate chain 1)
- IRF6 (interferon regulatory factor 6)
- SUMO1 (small ubiquitin like modifier 1)
- ATP6V0A2 (ATPase H+ transporting V0 subunit a2)
- ARHGAP29 (Rho GTPase activating protein 29)
- B3GLCT (beta 3-glucosyltransferase)
- BMP4 (bone morphogenetic protein 4)
- GREM2 (gremlin 2, DAN family BMP antagonist)
- FGFR1 (fibroblast growth factor receptor 1)
- TGFA (transforming growth factor alpha)
- RIC1 (RIC1 partner of RAB6A GEF complex)
- CCBE1 (collagen and calcium binding EGF domains 1)
- KAT6A (lysine acetyltransferase 6A)
- FGFR2 (fibroblast growth factor receptor 2)
- PDGFRA (platelet derived growth factor receptor alpha)
- ARHGEF38 (Rho guanine nucleotide exchange factor 38)
- WNT10B (Wnt family member 10B)
- ST14 (ST14 transmembrane serine protease matriptase)
- GLI1 (GLI family zinc finger 1)
- NEK1 (NIMA related kinase 1)
- WNT10A (Wnt family member 10A)
- PAX9 (paired box 9)
